Gene list: ZC3H18
Species: Homo sapiens
Database: Enrichr library BioPlex 2017
Set type: proteins that physically interact with the named protein or belong to its complex
Resource: http://bioplex.hms.harvard.edu/

Genes (76):
APOBEC3F, AQR, CAMKV, CARNMT1, CDC40, CLK1, CLK2, CLK3, CLK4, CPSF4, CRNKL1, CTR9, DHX35, ELAVL2, ERMAP, EXOSC10, FIP1L1, FNBP4, GSPT2, ISY1, JPH4, KEAP1, LUC7L, LUC7L2, MKRN2,
NFKBIL1, NKAP, NKTR, PIP5K1A, PPHLN1, PPIE, PPIG, PRP4K, PRPF38B, PRPF40A, PTGER3, RALY, RBBP6, RBM15, RBM15B, RBM25, RBM6, RBM7, RBMXL1, RSBN1, SLTM, SNW1, SRRM1, SRRM2, SRRT,
SRSF1, SRSF10, SRSF12, SRSF8, SYF2, TOPORS, TRA2A, TSPYL1, TSPYL2, TWNK, U2AF2, UPF1, VANGL1, VIRMA, WDR33, WDR83, XAB2, YTHDC1, ZC3H11A, ZC3H13, ZC3H14, ZCCHC3, ZCCHC8, ZFC3H1, ZNF214,
ZNF816
